# potassium ion transmembrane transport

Organism: Dictyostelium discoideum
Source: Gene Ontology annotations
Aspect: biological process
Evidence codes: IBA biological aspect of ancestor; IEA electronic annotation

A process in which a potassium ion is transported from one side of a membrane to the other.

Genes annotated directly (3):
- DDB_G0290253 (hypothetical protein): involved in, IEA
- DDB_G0292830 (hypothetical protein): involved in, IEA
- DDB_G0288055 (K+ potassium transporter): involved in, IEA

Genes annotated directly: involved in, IBA (6):
DDB_G0269864, DDB_G0275169, DDB_G0281877, kcnma1, nhe1, potA

Further genes annotated to more specific terms (3):
DDB_G0267924, DDB_G0292412, ionA

Identifier: GO:0071805
Synonyms: potassium ion membrane transport
Parent terms: is a potassium ion transport; is a monoatomic cation transmembrane transport
Child terms with annotated genes: potassium ion import across plasma membrane (4)
